microRNA set: TMEM17
Species: Homo sapiens
Database: miEAA, miRTarBase mature

microRNAs (1):
hsa-miR-192-5p
